Organism: Homo sapiens
Source: Rat Genome Database disease ontology annotations
Evidence codes: IAGP association of genotype and phenotype

Genes annotated directly (1):
- DPF2 (double PHD fingers 2): IAGP from ClinVar; IAGP from OMIM; IAGP from ClinVar PMID:25741868; 2 more

Disease: Coffin-Siris syndrome 7
A Coffin-Siris syndrome characterized by global developmental delay with mild to moderate intellectual disability, speech impairment, behavioral abnormalities, poor overall growth, coarse facial features, and hypoplastic fifth toenails that has material basis in heterozygous mutation in the DPF2 gene on chromosome 11q13.1.
Identifier: DOID:0112369
Synonyms: CSS7
Parent terms: is a Coffin-Siris syndrome
